Organism: Homo sapiens
Source: Harmonizome dataset dbGAP Gene-Trait Associations
Set type: trait
Association: gene-trait associations curated from genetic association studies
Measurement: genetic association by data aggregation from genome-wide association and other genetic association studies

Genes (82):
HLA-DRA, TSBP1, NOTCH4, TNXB, BAG6, HLA-DQA2, HLA-DQB2, EHMT2, C2, DDX39B, MCCD1, HLA-DRB9, HLA-DQA1, TAP2, TNFRSF1A, BTNL2, METTL1, CYP27B1, PSORS1C1, CDSN, NELFE, CFB, CBLB, KIF1B, CD58,
STAT3, DHX16, HLA-DMB, POU5F1, CD6, IL2RA, MLANA, TCF19, CLEC16A, EPS15L1, IL7R, SPEF2, TAGAP, ZMIZ1, SUMF1, TRIM26, MPHOSPH9, RAD21L1, ZNF433, VAV2, GPC5, FLOT1, TRIM10, HCG9, ASAP1,
LINC01551, LEKR1, CSMD1, PDZRN4, RPL5, RELN, TRIM2, NLRP11, BICD1, C1GALT1, PCSK5, TRIM40, TBC1D2, AXDND1, YWHAG, MET, CPAMD8, IGF2R, FOXO3, POPDC3, BRINP1, SVIL, MXI1, NCKAP5, POLR1HASP,
KCNIP1, SLC44A4, PPP1R11, TRIM15, HCG18, STAU2, DCHS2

Set: Multiple Sclerosis
A demyelinating disease that involves damage to the fatty myelin sheaths around the axons of the brain and spinal cord resulting in demyelination and scarring. (Human Disease Ontology, DOID_2377)
